# DU-4475

Organism: Homo sapiens
Source: Harmonizome dataset Sanger Dependency Map Cancer Cell Line Proteomics
Set type: cell line
Association: gene-cell line associations by differential expression of genes across cell lines
Measurement: protein expression by mass spectrometry

cell line derived from Breast Carcinoma Metastasis (Cell Model Passports, SIDM01001)

Higher abundance (98):
- ACSL4 (acyl-CoA synthetase long chain family member 4)
- KLHL7 (kelch like family member 7)
- OSBPL5 (oxysterol binding protein like 5)
- RAB6A (RAB6A, member RAS oncogene family)
- ZC3H11A (zinc finger CCCH-type containing 11A)
- THOP1 (thimet oligopeptidase 1)
- TCF7 (transcription factor 7)
- IAH1 (isoamyl acetate hydrolyzing esterase 1 (putative))
- SEC14L4 (SEC14 like lipid binding 4)
- SLC12A2 (solute carrier family 12 member 2)
- MSRA (methionine sulfoxide reductase A)
- GPX4 (glutathione peroxidase 4)
- NDRG1 (N-myc downstream regulated 1)
- APOC2 (apolipoprotein C2)
- MSI2 (musashi RNA binding protein 2)
- SPRY4 (sprouty RTK signaling antagonist 4)
- CYB5A (cytochrome b5 type A)
- AFAP1L2 (actin filament associated protein 1 like 2)
- ABCD1 (ATP binding cassette subfamily D member 1)
- IGSF8 (immunoglobulin superfamily member 8)
- SETD1A (SET domain containing 1A, histone lysine methyltransferase)
- NENF (neudesin neurotrophic factor)
- NOTCH1 (notch receptor 1)
- FGF1 (fibroblast growth factor 1)
- FH (fumarate hydratase)
- GOLIM4 (golgi integral membrane protein 4)
- RPRD2 (regulation of nuclear pre-mRNA domain containing 2)
- SLC7A1 (solute carrier family 7 member 1)
- SCLY (selenocysteine lyase)
- FDPS (farnesyl diphosphate synthase)
- ACTN2 (actinin alpha 2)
- TSTD1 (thiosulfate sulfurtransferase like domain containing 1)
- ACTN4 (actinin alpha 4)
- WDR47 (WD repeat domain 47)
- ASPSCR1 (ASPSCR1 tether for SLC2A4, UBX domain containing)
- ITM2C (integral membrane protein 2C)
- PROX1 (prospero homeobox 1)
- ZAP70 (zeta chain of T cell receptor associated protein kinase 70)
- ISOC1 (isochorismatase domain containing 1)
- PPP2R1B (protein phosphatase 2 scaffold subunit Abeta)
- MSRB2 (methionine sulfoxide reductase B2)
- ITGA1 (integrin subunit alpha 1)
- CRYZ (crystallin zeta)
- TIMP1 (TIMP metallopeptidase inhibitor 1)
- BCOR (BCL6 corepressor)
- SH3BP1 (SH3 domain binding protein 1)
- ABCB1 (ATP binding cassette subfamily B member 1)
- RGS12 (regulator of G protein signaling 12)
- C12orf57 (chromosome 12 open reading frame 57)
- ECE1 (endothelin converting enzyme 1)
- MGST1 (microsomal glutathione S-transferase 1)
- NCOA5 (nuclear receptor coactivator 5)
- UBL3 (ubiquitin like 3)
- MPG (N-methylpurine DNA glycosylase)
- SORBS2 (sorbin and SH3 domain containing 2)
- PARP1 (poly(ADP-ribose) polymerase 1)
- PPP1R1B (protein phosphatase 1 regulatory inhibitor subunit 1B)
- HOMER1 (homer scaffold protein 1)
- PALS1 (protein associated with LIN7 1, MAGUK p55 family member)
- SORBS1 (sorbin and SH3 domain containing 1)
- WFS1 (wolframin ER transmembrane glycoprotein)
- LOC101928236 (uncharacterized LOC101928236)
- ALDH4A1 (aldehyde dehydrogenase 4 family member A1)
- UCK2 (uridine-cytidine kinase 2)
- SLC1A5 (solute carrier family 1 member 5)
- WDR26 (WD repeat domain 26)
- RBM33 (RNA binding motif protein 33)
- CST3 (cystatin C)
- FERMT2 (FERM domain containing kindlin 2)
- DKK4 (dickkopf Wnt signaling pathway inhibitor 4)
- BRD4 (bromodomain containing 4)
- SMTN (smoothelin)
- IDI1 (isopentenyl-diphosphate delta isomerase 1)
- FAR1 (fatty acyl-CoA reductase 1)
- RAP1GDS1 (Rap1 GTPase-GDP dissociation stimulator 1)
- CST1 (cystatin SN)
- VDAC1 (voltage dependent anion channel 1)
- MGST2 (microsomal glutathione S-transferase 2)
- CPLX2 (complexin 2)
- MXRA7 (matrix remodeling associated 7)
- GGPS1 (geranylgeranyl diphosphate synthase 1)
- HSPA12A (heat shock protein family A (Hsp70) member 12A)
- ACY1 (aminoacylase 1)
- FASN (fatty acid synthase)
- UBE2T (ubiquitin conjugating enzyme E2 T)
- TBC1D13 (TBC1 domain family member 13)
- SERPINI1 (serpin family I member 1)
- C1orf116 (chromosome 1 open reading frame 116)
- ARHGAP5 (Rho GTPase activating protein 5)
- AIDA (axin interactor, dorsalization associated)
- PNMT (phenylethanolamine N-methyltransferase)
- DCXR (dicarbonyl and L-xylulose reductase)
- EEPD1 (endonuclease/exonuclease/phosphatase family domain containing 1)
- SUSD6 (sushi domain containing 6)
- CREG1 (cellular repressor of E1A stimulated genes 1)
- CALML5 (calmodulin like 5)
- ZMYND11 (zinc finger MYND-type containing 11)
- PTPRE (protein tyrosine phosphatase receptor type E)

Lower abundance (98):
KRT77, PTPRA, CSNK2A2, EIF4A2, DPYSL3, NOL8, SCFD2, ITGA3, ARF6, TNFRSF10B, MOSPD2, PTPRJ, BLTP3A, TRBV7-6, IGF2BP3, INCENP, TUFT1, SARS2, PACSIN3, CHMP1B, IGF2BP2, ARMCX4, FAM114A1, NFKBIB, SEC63,
CDC16, GNG12, CPSF7, LIPH, RAB31, UNG, TOMM40, NPEPL1, SLC23A3, SCAMP4, PELO, TMEM106B, SHKBP1, ABCC6, TMED7, EHBP1, COIL, SUCLG1, NUP93, MED14, CLIC5, NAT10, SAMD9, EVPL, SDR39U1,
MOCS3, DAGLB, TMTC3, YEATS2, FYCO1, HIBCH, CYBB, RMDN1, JMJD7, CHCHD7, HMGCS2, RRP8, KRT74, ZNF292, CHPT1, BLM, PARD6B, MASTL, LMAN2L, TMEM63A, C17orf75, MAN1B1, TPP1, DDX49, MB21D2,
AP1S2, NOM1, ABAT, BAG2, COPS7A, ANKZF1, WDR73, YIF1B, ELAVL4, GOSR2, AKR1B1, SCAF11, GTSE1, POMT2, POLR1E, PHLDB1, FUT8, OR7E7P, WDR3, TBL3, TIMM17B, ATP6V0D2, DHRS1

Link: https://cellmodelpassports.sanger.ac.uk/passports/SIDM01001
